Gene set: phosphatidylinositol phosphorylation (GO:0046854)
Species: Danio rerio
Database: FishEnrichr library GO Biological Process GeneRIF Predicted zscore
Set type: genes predicted for the term from their co-expression with genes already linked to it

Genes (70):
- adgra2 (adhesion G protein-coupled receptor A2)
- akap12b (A-kinase anchoring protein 12b)
- amotl2a (angiomotin like 2a)
- aqp8a.1 (aquaporin 8a, tandem duplicate 1)
- asb11 (ankyrin repeat and SOCS box containing 11)
- bmp10 (bone morphogenetic protein 10)
- brd2a (bromodomain containing 2a)
- ccdc80 (coiled-coil domain containing 80)
- ccne1 (cyclin E1)
- cdh5 (cadherin 5)
- cdt1 (chromatin licensing and DNA replication factor 1)
- crip2 (cysteine rich protein 2)
- ctcf (CCCTC-binding factor (zinc finger protein))
- ctnna1 (catenin alpha 1)
- ddx39ab (DExD-box helicase 39Ab)
- dll4 (delta like canonical Notch ligand 4)
- dmrt1 (doublesex and mab-3 related transcription factor 1)
- dpt (dermatopontin)
- dvl2 (dishevelled segment polarity protein 2)
- egfl7 (EGF like domain multiple 7)
- ehd1b (EH domain containing 1b)
- elavl2 (ELAV like RNA binding protein 2)
- eng (endoglin)
- epas1b (endothelial PAS domain protein 1b)
- esama (endothelial cell adhesion molecule a)
- esco2 (establishment of sister chromatid cohesion N-acetyltransferase 2)
- fermt2 (FERM domain containing kindlin 2)
- fosl2 (FOS like 2, AP-1 transcription factor subunit)
- foxh1 (forkhead box H1)
- gdf3 (growth differentiation factor 3)
- has2 (hyaluronan synthase 2)
- heg1 (heart development protein with EGF like domains 1)
- hey2 (hes related family bHLH transcription factor with YRPW motif 2)
- hspg2 (heparan sulfate proteoglycan 2)
- igf2b (insulin like growth factor 2b)
- igfbp6b (insulin like growth factor binding protein 6b)
- il4r.1 (interleukin 4 receptor, tandem duplicate 1)
- il6st (interleukin 6 cytokine family signal transduce)
- itga5 (integrin subunit alpha 5)
- kank3 (KN motif and ankyrin repeat domains 3)
- kdr (kinase insert domain receptor (a type III receptor tyrosine kinase))
- kdrl (kinase insert domain receptor like)
- ltbp3 (latent transforming growth factor beta binding protein 3)
- mical2a (microtubule associated monooxygenase, calponin and LIM domain containing 2a)
- notch1b (notch receptor 1b)
- piwil2 (piwi-like RNA-mediated gene silencing 2)
- pou5f3 (POU domain, class 5, transcription factor 3)
- prdm5 (PR domain containing 5)
- rac1a (Rac family small GTPase 1a)
- rhoua (ras homolog family member Ua)
- ror2 (receptor tyrosine kinase-like orphan receptor 2)
- sall4 (spalt-like transcription factor 4)
- serpine1 (serpin peptidase inhibitor, clade E (nexin, plasminogen activator inhibitor type 1), member 1)
- snai1a (snail family zinc finger 1a)
- socs3a (suppressor of cytokine signaling 3a)
- sox18 (SRY-box transcription factor 18)
- sox7 (SRY-box transcription factor 7)
- spry4 (sprouty homolog 4 (Drosophila))
- stm (starmaker)
- tbx16 (T-box transcription factor 16)
- tdgf1 (teratocarcinoma-derived growth factor 1)
- tgfb2 (transforming growth factor, beta 2)
- tie1 (tyrosine kinase with immunoglobulin-like and EGF-like domains 1)
- tjp1a (tight junction protein 1a)
- tll1 (tolloid-like 1)
- trpv4 (transient receptor potential cation channel, subfamily V, member 4)
- vgll4l (vestigial like 4 like)
- vrtn (vertebrae development associated)
- wwtr1 (WW domain containing transcription regulator 1)
- zbtb4 (zinc finger and BTB domain containing 4)
